# PMC3470785-NIHMS377161-supplement-12.pdf-555-PURB PURB

Organism: Homo sapiens
Source: Enrichr library Rummagene transcription factors
Set type: gene sets mined from supplementary tables of open-access papers
Resource: https://rummagene.com/

Genes (25):
- ATP8B2 (ATPase phospholipid transporting 8B2)
- AIDA (axin interactor, dorsalization associated)
- FAHD1 (FAH domain containing oxaloacetate decarboxylase 1)
- THAP11 (THAP domain containing 11)
- MBTD1 (mbt domain containing 1)
- FGD6 (FYVE, RhoGEF and PH domain containing 6)
- SLC25A30 (solute carrier family 25 member 30)
- CHMP4C (charged multivesicular body protein 4C)
- FAM120B (family with sequence similarity 120 member B)
- ZFP1 (ZFP1 zinc finger protein)
- ENY2 (ENY2 transcription and export complex 2 subunit)
- ABHD15 (abhydrolase domain containing 15)
- TDRP (testis development related protein)
- EMB (embigin)
- EFCAB7 (EF-hand calcium binding domain 7)
- STXBP5 (syntaxin binding protein 5)
- PHYKPL (5-phosphohydroxy-L-lysine phospho-lyase)
- FAM20A (FAM20A golgi associated secretory pathway pseudokinase)
- GIGYF1 (GRB10 interacting GYF protein 1)
- MORN2 (MORN repeat containing 2)
- ROBO2 (roundabout guidance receptor 2)
- FIBIN (fin bud initiation factor homolog)
- NFIA (nuclear factor I A)
- SAP30L (SAP30 like)
- POLR1F (RNA polymerase I subunit F)

Study: PMC3470785
